Organism: Homo sapiens
Source: miEAA, miRPathDB GO Biological process mature

microRNAs (4):
- hsa-miR-125a-5p
- hsa-miR-143-3p
- hsa-miR-187-3p
- hsa-miR-744-5p

microRNA set: calcineurin-NFAT signaling cascade
